SAP30 (Sin3A associated protein 30) (part 5 of 6)
Homo sapiens, GTRD 20.06

Method: at least one ChIP-seq meta-cluster of the factor in the promoter, -1000 to +100 bp from the transcription start site

Bound genes, continued:
NT5DC3, NT5E, NTAN1, NTAQ1, NTF3, NTHL1, NTM, NTMT1, NTNG1, NTPCR, NTRK1, NTS, NUAK1, NUB1, NUBP1, NUBP2, NUBPL, NUCB1, NUCB2, NUCLEOLIN, NUDC, NUDCD1, NUDCD2, NUDCD3, NUDT1,
NUDT11, NUDT12, NUDT13, NUDT15, NUDT16, NUDT16-DT, NUDT16L1, NUDT16L2P, NUDT17, NUDT18, NUDT19, NUDT2, NUDT21, NUDT22, NUDT3, NUDT4, NUDT5, NUDT6, NUDT7, NUDT8, NUF2, NUFIP1, NUFIP2, NUMA1, NUMBL,
NUP107, NUP133, NUP153, NUP155, NUP160, NUP188, NUP210, NUP214, NUP35, NUP37, NUP42, NUP43, NUP50, NUP50-DT, NUP54, NUP58, NUP62, NUP85, NUP88, NUP93, NUP93-DT, NUP98, NUPR1, NUS1, NUSAP1,
NUTF2, NUTM1, NVL, NWD2, NXF1, NXN, NXNL2, NXPH1, NXPH3, NXT1, NXT2, NYAP1, NYAP2, OAF, OARD1, OAS3, OASL, OASL2P, OAT, OAZ1, OAZ2, OAZ3, OBI1, OBI1-AS1, OBSCN-AS1,
OBSL1, OCA2, OCEL1, OCIAD1, OCRL, ODAD1, ODAD2, ODAD3, ODAD4, ODC1, ODF2, ODF2-AS1, ODF2L, ODR4, OFD1, OGA, OGDH, OGDHL, OGFOD1, OGFOD2, OGFOD3, OGFR, OGFR-AS1, OGFRL1, OGG1,
OGT, OIP5, OIP5-AS1, OLA1, OLFM2, OLFM3, OLFML2B, OLIG1, OLMALINC, ONECUT1, ONECUT2, OPA1, OPA3, OPCML, OPN3, OPRL1, OPRM1, OPTC, OPTN, OR10G9, OR11A1, OR12D2, OR2AT2P, OR2M5, OR2P1P,
OR51A7, OR51G2, OR51L1, OR52A4P, OR52E3P, OR52K3P, OR52M1, OR55B1P, OR6F1, OR9A4, OR9I3P, ORAI1, ORAI3, ORC1, ORC2, ORC3, ORC4, ORC5, ORC6, ORMDL1, ORMDL2, ORMDL3, OS9, OSBP, OSBP2,
OSBPL10, OSBPL11, OSBPL1A, OSBPL3, OSBPL5, OSBPL6, OSBPL7, OSBPL8, OSBPL9, OSCAR, OSCP1, OSER1, OSER1-DT, OSGEP, OSGEPL1, OSGEPL1-AS1, OSGIN2, OSR2, OST4, OSTCP2, OSTF1, OSTM1, OSTN, OTOF, OTOP2,
OTOP3, OTUB1, OTUD1, OTUD4, OTUD5, OTUD6B, OTUD6B-AS1, OTULIN, OTULIN-DT, OTULINL, OTX1, OVCA2, OVGP1, OXLD1, OXNAD1, OXR1, OXSM, OXSR1, P2RX1, P2RX5, P2RX6, P2RX7, P2RY1, P2RY6, P3H1,
P3H3, P3H4, P4HA2, P4HA3-AS1, P4HB, P4HTM, PA2G4, PAAF1, PABIR1, PABIR2, PABIR3, PABPC1, PABPC1L, PABPC4, PABPC5-AS1, PABPN1, PACC1, PACRG, PACRGL, PACS2, PACSIN1, PACSIN2, PACSIN3, PAF1, PAFAH1B1,
PAFAH1B2, PAFAH1B3, PAFAH2, PAGR1, PAH, PAICS, PAIP1, PAIP2, PAIP2B, PAK1IP1, PAK3, PAK4, PALB2, PALM2AKAP2-AS1, PALMD, PALS1, PALS2, PAM, PAMR1, PAN2, PAN3, PANK1, PANK1-AS1, PANK2, PANK4,
PANO1, PANX2, PAOX, PAPLN, PAPOLA, PAPSS1, PAPSS2, PAQR3, PAQR4, PAQR5, PAQR5-DT, PAQR7, PAQR8, PAQR9, PAQR9-AS1, PARAIL, PARD6A, PARD6B, PARD6G, PARD6G-AS1, PARG, PARGP1, PARK7, PARL, PARN,
PARP1, PARP10, PARP11, PARP12, PARP14, PARP15, PARP2, PARP3, PARP6, PARP9, PARPBP, PARVB, PASK, PATE3, PATJ, PATL1, PATL1-DT, PATL2, PATZ1, PAX5, PAX6, PAX8, PAX8-AS1, PAX9, PAXBP1,
PAXBP1-AS1, PAXIP1, PBK, PBLD, PBRM1, PBX1, PBX2, PBX3, PBX4, PBXIP1, PC, PCAT7, PCBD2, PCBP1-AS1, PCBP2, PCBP3, PCBP4, PCCA, PCDH1, PCDH12, PCDH15, PCDH18, PCDH7, PCDH9, PCDHA13,
PCDHAC2, PCDHB2, PCDHB7, PCDHGA11, PCDHGB7, PCDHGC3, PCDHGC4, PCED1A, PCED1B, PCF11, PCGF1, PCGF3, PCGF3-AS1, PCGF5, PCID2, PCIF1, PCLAF, PCLO, PCM1, PCMT1, PCMTD1, PCMTD2, PCNA, PCNP, PCNT,
PCNX1, PCNX3, PCNX4, PCNX4-DT, PCOLCE, PCOLCE-AS1, PCOTH, PCP4L1, PCSK1, PCSK1N, PCSK2, PCSK4, PCSK6, PCSK7, PCTP, PCYOX1L, PCYT1A, PCYT2, PDAP1, PDCD10, PDCD11, PDCD2, PDCD2L, PDCD4, PDCD5,
PDCD6, PDCD6IP, PDCD6IPP2, PDCD7, PDCL, PDCL3, PDE11A, PDE1C, PDE2A, PDE2A-AS1, PDE3A, PDE4A, PDE4B, PDE4C, PDE4D, PDE4D-AS1, PDE4DIPP6, PDE5A, PDE6B, PDE6D, PDE7A, PDE7B, PDE7B-AS1, PDE8A, PDGFA,
PDGFB, PDGFC, PDGFRA, PDGFRB, PDHB, PDHX, PDIA4, PDIA5, PDIA6, PDIK1L, PDK1, PDK2, PDK4, PDLIM1, PDLIM2, PDLIM5, PDLIM7, PDP1, PDP2, PDPK1, PDPN, PDPR, PDS5A, PDS5B, PDSS1,
PDXDC1, PDXDC2P, PDXDC2P-NPIPB14P, PDXK, PDXP, PDXP-DT, PDYN-AS1, PDZD11, PDZD2, PDZD7, PDZD8, PDZK1IP1, PEA15, PEAK1, PEAK3, PEBP1, PEBP4, PECR, PEDS1, PEDS1-UBE2V1, PEF1, PELI1, PELI2, PELI3, PELO,
PELO-AS1, PELP1-DT, PENK, PENK-AS1, PEPD, PER1, PER2, PERM1, PERP, PES1, PET100, PET117, PEX1, PEX10, PEX11A, PEX11B, PEX11G, PEX12, PEX13, PEX14, PEX16, PEX19, PEX2, PEX26, PEX3,
PEX39, PEX5, PEX5L, PEX6, PEX7, PFAS, PFDN4, PFDN5, PFDN6, PFKFB2, PFKFB3, PFKFB3-AS1, PFKFB4, PFKL, PFKM, PFN1, PFN2, PGAM1, PGAM1P5, PGAM5, PGAP1, PGAP2, PGAP3, PGAP4, PGAP6,
PGBD2, PGBD4, PGBD5, PGCKA1, PGD, PGGT1B, PGLS, PGLS-DT, PGM1, PGM2, PGM2L1, PGM3, PGP, PGPEP1, PGR, PGRMC2, PGS1, PHACTR1, PHACTR2, PHACTR4, PHAF1, PHB1, PHB2, PHC1, PHC2,
PHETA1, PHF1, PHF11, PHF12, PHF13, PHF19, PHF2, PHF20, PHF21A, PHF21B, PHF23, PHF24, PHF3, PHF5A, PHF6, PHF7, PHF8, PHIP, PHKA1, PHKA2, PHKB, PHKG2, PHLDA1, PHLDA1-AS1, PHLDA2,
PHLDA3, PHLDB1, PHLDB2, PHLDB3, PHLPP2, PHOSPHO1, PHOSPHO2, PHOX2A, PHPT1, PHRF1, PHTF1, PHTF2, PHYH, PHYHD1, PHYHIP, PHYHIPL, PHYKPL, PI16, PI4K2A, PI4KA, PI4KB, PIAS1, PIAS3, PIAS4, PIBF1,
PICALM, PICK1, PICSAR, PIDD1, PIERCE1, PIERCE2, PIEZO1, PIF1, PIGA, PIGB, PIGBOS1, PIGC, PIGF, PIGG, PIGH, PIGK, PIGM, PIGN, PIGO, PIGO-AS1, PIGP, PIGS, PIGT, PIGU, PIGV,
PIGW, PIGX, PIGZ, PIH1D1, PIH1D2, PIK3AP1, PIK3C2A, PIK3C2B, PIK3C3, PIK3CA, PIK3CB, PIK3CD, PIK3CD-AS2, PIK3CG, PIK3IP1, PIK3R1, PIK3R2, PIK3R3, PIK3R4, PIK3R5, PIKFYVE, PIM1, PIM2, PIM3, PIMREG,
PIN1, PIN1-DT, PIN4, PINLYP, PINX1, PIP4K2A, PIP4K2B, PIP4K2C, PIP4P1, PIP4P2, PIP5K1B, PIP5KL1, PIPOX, PIR, PISD, PITHD1, PITPNA-AS1, PITPNB, PITPNC1, PITPNM1, PITRM1, PITX1, PITX1-AS1, PITX3, PIWIL2,
PIWIL4-AS1, PJA2, PJVK, PKD1-AS1, PKD1L2, PKD2L2, PKDCC, PKIA, PKIB, PKIG, PKLR, PKM, PKMYT1, PKN1, PKN2, PKP2, PKP3, PKP4, PLA2G12A, PLA2G15, PLA2G3, PLA2G4C, PLA2G4F, PLA2G6, PLA2G7,
PLA2R1, PLAA, PLAAT1, PLAAT3, PLAAT4, PLAAT5, PLAC9P1, PLAG1, PLAGL2, PLAU, PLAUR, PLBD1, PLBD1-AS1, PLBD2, PLCB2, PLCB3, PLCB4, PLCD1, PLCD3, PLCG1, PLCG1-AS1, PLCL1, PLCXD1, PLCXD2, PLD1,
PLD3, PLD5, PLD6, PLEC, PLEKHA1, PLEKHA2, PLEKHA4, PLEKHA5, PLEKHA6, PLEKHA7, PLEKHA8, PLEKHA8P1, PLEKHB1, PLEKHB2, PLEKHD1, PLEKHF1, PLEKHG2, PLEKHG3, PLEKHG4, PLEKHG4B, PLEKHG5, PLEKHG6, PLEKHH2, PLEKHH3, PLEKHJ1,
PLEKHM1, PLEKHM1P1, PLEKHM2, PLEKHM3, PLEKHO1, PLGRKT, PLIN2, PLIN3, PLIN5, PLK1, PLK2, PLK3, PLK4, PLOD1, PLOD2, PLOD3, PLPBP, PLPP1, PLPP3, PLPP4, PLPP5, PLPP6, PLPPR2, PLPPR4, PLPPR5,
PLPPR5-AS1, PLRG1, PLS1, PLSCR3, PLTP, PLXDC1, PLXNA2, PLXNA4, PLXNB1, PLXNC1, PLXND1, PM20D2, PMAIP1, PMEL, PMF1, PMF1-BGLAP, PMFBP1, PML, PMM1, PMP22, PMPCA, PMPCB, PMS1, PMS2, PMS2P3,
PMS2P4, PMVK, PNCK, PNISR, PNKD, PNKP, PNMA2, PNMA6F, PNMA8A, PNMT, PNN, PNN-AS1, PNO1, PNP, PNPLA3, PNPLA4, PNPLA5, PNPLA6, PNPLA7, PNPLA8, PNPO, PNPT1, PNRC1, PNRC1-DT, PNRC2,
POC1A, POC1B-GALNT4, POC5, PODNL1, POFUT1, POFUT2, POFUT3, POFUT4, POGK, POGLUT1, POGLUT2, POGZ, POLA1, POLA2, POLB, POLD1, POLD2, POLD3, POLD4, POLDIP2, POLDIP3, POLE, POLE2, POLE3, POLE4,
POLG, POLG-DT, POLG2, POLH, POLI, POLK, POLL, POLM, POLN, POLQ, POLR1A, POLR1B, POLR1C, POLR1E, POLR1F, POLR1G, POLR2B, POLR2D, POLR2F, POLR2F-AS1, POLR2G, POLR2H, POLR2I, POLR2J, POLR2J3-UPK3BL2,
POLR2K, POLR2L, POLR2M, POLR3B, POLR3C, POLR3D, POLR3E, POLR3F, POLR3G, POLR3GL, POLR3H, POLR3K, POLRMT, POM121, POM121C, POM121L2, POMGNT1, POMGNT2, POMP, POMT2, POMZP3, POP1, POP5, POP7, POR,
PORCN, POT1, POU2AF3, POU2F1, POU2F2, POU3F1, POU3F2, POU4F1, POU4F3, POU6F1, POU6F2, PPA1, PPA2, PPAN, PPAN-P2RY11, PPARA, PPARD, PPARGC1A, PPAT, PPCDC, PPCS, PPDPF, PPEF1, PPFIA1, PPFIA2,
PPFIA3, PPFIBP1, PPHLN1, PPIA, PPIAP41, PPIAP45, PPIB, PPIC, PPID, PPIE, PPIEL, PPIG, PPIH, PPIL1, PPIL2, PPIL3, PPIL4, PPIL6, PPIP5K2, PPM1A, PPM1B, PPM1D, PPM1E, PPM1F, PPM1H,
PPM1J, PPM1K, PPM1K-DT, PPM1L, PPM1M, PPM1N, PPME1, PPOX, PPP1CC, PPP1R10, PPP1R11, PPP1R12A, PPP1R12A-AS1, PPP1R12C, PPP1R13B, PPP1R13B-DT, PPP1R13L, PPP1R14A, PPP1R14B, PPP1R14B-AS1, PPP1R14C, PPP1R15A, PPP1R16A, PPP1R18, PPP1R1B,
PPP1R1C, PPP1R2, PPP1R21, PPP1R26, PPP1R26-AS1, PPP1R27, PPP1R35, PPP1R35-AS1, PPP1R37, PPP1R3D, PPP1R3E, PPP1R42, PPP1R7, PPP1R8, PPP2CA, PPP2CB, PPP2R1B, PPP2R2B, PPP2R2B-IT1, PPP2R2D, PPP2R3B, PPP2R3C, PPP2R5A, PPP2R5B, PPP2R5C,
PPP2R5D, PPP2R5E, PPP3CA, PPP3CA-DT, PPP3CB-AS1, PPP3CC, PPP3R1, PPP4C, PPP4R1, PPP4R3A, PPP4R3B, PPP4R3B-DT, PPP4R4, PPP5C, PPP5D1P, PPP6C, PPP6R1, PPP6R2, PPP6R3, PPT1, PPT2, PPT2-EGFL8, PPTC7, PPWD1, PQBP1,
PRADC1, PRAM1, PRAME, PRAME-AS, PRANCR, PRC1, PRCC, PRCP, PRDM1, PRDM10, PRDM10-DT, PRDM14, PRDM15, PRDM2, PRDM4, PRDM5, PRDM6, PRDM8, PRDM8-AS1, PRDX1, PRDX2, PRDX5, PRDX6, PRECSIT, PRELID1,
PRELID2, PRELID3A, PRELID3BP4, PREPL, PREX2, PRG3, PRH1, PRH1-PRR4, PRICKLE1, PRICKLE2, PRICKLE3, PRIM1, PRIM2, PRIMA1, PRIMPOL, PRKAA1, PRKAA2, PRKAB1, PRKAB1-AS1, PRKAB2, PRKACA, PRKACB, PRKAG1, PRKAG2, PRKAR1A,
PRKAR1B, PRKAR2A, PRKAR2A-AS1, PRKCA, PRKCB, PRKCD, PRKCE, PRKCG, PRKCQ, PRKCQ-AS1, PRKCSH, PRKCZ, PRKCZ-DT, PRKD2, PRKD3, PRKD3-DT, PRKDC, PRKG1, PRKG1-AS1, PRKG2, PRKN, PRKRIP1, PRKX, PRLHR, PRLR,
PRMT1, PRMT2IP, PRMT3, PRMT5, PRMT5-DT, PRMT7, PRMT8, PROCA1, PROCR, PRODHLP, PROKR1, PROM1, PRORP, PROS1, PROSER1, PROSER2, PROSER2-AS1, PROSER3, PROX1, PROX1-AS1, PRPF18, PRPF19, PRPF31, PRPF38A, PRPF39-DT,
PRPF4, PRPF40A, PRPF40B, PRPF6, PRPF8, PRPH, PRPS1, PRPSAP1, PRPSAP2, PRR11, PRR12, PRR13, PRR14, PRR14L, PRR15, PRR16, PRR19, PRR29, PRR3, PRR36, PRR4, PRR5L, PRR7, PRRC1, PRRC2A,
PRRC2B, PRRC2C, PRRT1, PRRT2, PRRT4, PRSS16, PRSS21, PRSS22, PRSS23, PRSS27, PRSS35, PRSS48, PRTFDC1, PRUNE1, PRXL2B, PRXL2C, PSAP, PSD, PSD2-AS1, PSD3, PSD4, PSEN1, PSEN2, PSENEN, PSIP1,
PSKH1, PSMA1, PSMA2, PSMA3, PSMA3-AS1, PSMA4, PSMA5, PSMA6, PSMA6P3, PSMA7, PSMB1, PSMB10, PSMB2, PSMB3, PSMB4, PSMB5, PSMB6, PSMB7, PSMB8, PSMB9, PSMC1, PSMC1P10, PSMC2, PSMC3, PSMC3IP,
PSMC4, PSMC5, PSMC6, PSMD10, PSMD11, PSMD12, PSMD13, PSMD14, PSMD14-DT, PSMD2, PSMD3, PSMD4, PSMD5, PSMD6, PSMD7, PSMD7-DT, PSMD8, PSMD9, PSME1, PSME2, PSME3, PSME3IP1, PSME4, PSMG1, PSMG2,
PSMG3, PSMG4, PSORS1C1, PSORS1C2, PSPC1, PSPH, PSRC1, PSTK, PTAFR, PTBP1, PTBP2, PTBP3, PTCD1, PTCD2, PTCD3, PTCH1, PTDSS1, PTDSS2, PTEN, PTENP1, PTENP1-AS, PTGDS, PTGER3, PTGER4, PTGES,
PTGES2, PTGES2-DT, PTGES3, PTGES3L, PTGES3L-AARSD1, PTGIR, PTGR1, PTGR2, PTGR3, PTGS2, PTH1R, PTHLH, PTK2, PTK2B, PTK7, PTMA, PTMS, PTOV1, PTOV1-AS1, PTP4A1, PTP4A2, PTPA, PTPDC1, PTPMT1, PTPN1,
PTPN11, PTPN12, PTPN13, PTPN14, PTPN18, PTPN2, PTPN21, PTPN23, PTPN23-DT, PTPN4, PTPN5, PTPRA, PTPRB, PTPRD, PTPRD-DT, PTPRF, PTPRG, PTPRG-AS1, PTPRH, PTPRJ, PTPRK, PTPRM, PTPRN, PTPRN2, PTPRO,
PTPRR, PTPRS, PTPRU, PTPRZ1, PTRH1, PTRH2, PTRHD1, PTS, PTTG1, PTTG1IP, PUF60, PUM1, PUM2, PURA, PURG, PURPL, PUS1, PUS10, PUS3, PUS7, PUS7L, PUSL1, PVALB, PVT1, PWP1,
PWWP2A, PWWP3A, PXK, PXMP2, PXMP4, PXN, PXN-AS1, PXT1, PYCARD-AS1, PYCR1, PYCR2, PYCR3, PYGB, PYGL, PYGM, PYGO2, PYM1, PYROXD2, PYURF, QARS1, QKI, QPCTL, QPRT, QRICH1, QRSL1,
QSER1, QSOX1, QTGAL, QTMAN, QTRT1, QTRT2, R3HCC1, R3HCC1L, R3HDM1, R3HDM2-DT, RAB10, RAB11A, RAB11B, RAB11B-AS1, RAB11FIP1, RAB11FIP2, RAB11FIP3, RAB11FIP4, RAB11FIP5, RAB13, RAB14, RAB18, RAB19, RAB1A, RAB1B,
RAB20, RAB22A, RAB23, RAB24, RAB25, RAB26, RAB27A, RAB28, RAB28P3, RAB29, RAB2A, RAB2B, RAB30, RAB30-DT, RAB31, RAB32, RAB33B, RAB33B-AS1, RAB34, RAB35, RAB35-AS1, RAB37, RAB38, RAB39A, RAB3C,
RAB3D, RAB3GAP2, RAB3IP, RAB3IP-DT, RAB40B, RAB40C, RAB43, RAB4A, RAB4A-AS1, RAB4B, RAB5B, RAB5C, RAB6B, RAB7A, RAB8B, RABAC1, RABEP1, RABEP2, RABEPK, RABGAP1, RABGAP1L, RABGAP1L-DT, RABGEF1, RABGGTA, RABGGTB,
RABL2A, RABL2B, RABL3, RABL6, RAC1, RAC2, RAC3, RACGAP1, RACK1, RAD1, RAD17, RAD21, RAD21-AS1, RAD21L1, RAD23A, RAD23B, RAD50, RAD51, RAD51-AS1, RAD51AP1, RAD51AP2, RAD51B, RAD51C, RAD51D, RAD52,
RAD54B, RAD54L, RAD9A, RAD9B, RADIL, RADX, RAE1, RAET1G, RAF1, RAG1, RAG2, RAI1, RAI14, RALA, RALB, RALBP1, RALGAPB, RALGDS, RALY, RALYL, RAMAC, RAMP1, RAMP3, RAN, RANBP1,
RANBP10, RANBP2, RANBP3, RANBP3-DT, RANGAP1, RANGRF, RAP1B, RAP1GAP, RAP1GAP2, RAP2A, RAP2B, RAP2C, RAPGEF1, RAPGEF2, RAPGEF3, RAPGEF4-AS1, RAPGEF5, RAPGEF6, RAPGEFL1, RAPH1, RARA, RARG, RARRES1, RARS1, RARS2,
RASA1, RASAL1, RASAL2, RASAL2-AS1, RASGEF1A, RASGEF1B, RASGRP1, RASGRP2, RASGRP3, RASGRP4, RASIP1, RASL11A, RASL11B, RASSF1-AS1, RASSF10, RASSF2, RASSF3, RASSF3-AS1, RASSF4, RASSF5, RASSF6, RASSF7, RASSF8-AS1, RAVER1, RB1,
RB1-DT, RB1CC1, RBBP4, RBBP5, RBBP6, RBBP7, RBBP8, RBCK1, RBFA, RBFOX1, RBFOX2, RBFOX3, RBIS, RBKS, RBL1, RBM10, RBM11, RBM12, RBM12B, RBM12B-DT, RBM14, RBM14-RBM4, RBM15, RBM15-AS1, RBM15B,
RBM17, RBM19, RBM20, RBM22, RBM23, RBM24, RBM25, RBM26, RBM26-AS1, RBM27, RBM27-POU4F3, RBM28, RBM3, RBM33, RBM33-DT, RBM34, RBM38, RBM39, RBM4, RBM41, RBM42, RBM43, RBM45, RBM47, RBM48,
RBM4B, RBM5, RBM6, RBM7, RBM8A, RBMS1, RBMS3, RBMS3-AS3, RBMX, RBMX2, RBMXL1, RBP5, RBPJ, RBPMS, RBPMS-AS1, RBSN, RBX1, RC3H1, RC3H1-DT, RC3H2, RCAN1, RCAN2, RCBTB1, RCC1, RCC1L,
RCC2, RCCD1, RCE1, RCHY1, RCL1, RCN1, RCN2, RCN3, RCOR2, RCOR3, RCSD1, RDH10, RDH10-AS1, RDH11, RDH13, RDX, REC8, RECK, RECQL, RECQL4, RECQL5, REEP2, REEP3, REEP4, REEP5,
REEP6, REL, REL-DT, RELA, RELB, RELCH, RELL1, RELL2, RELN, RELT, RENBP, REPIN1, RER1, RERE, RERG, RESF1, RESP18, REST, RETREG1, RETREG2, RETREG3, RETSAT, REV1, REV3L, REX1BD,
REXO2, REXO4, REXO5, RF02164, RFC2, RFC4, RFC5, RFESD, RFFL, RFK, RFNG, RFT1, RFWD3, RFX1, RFX2, RFX3, RFX5, RFX5-AS1, RFX7, RFXANK, RFXAP, RGL1, RGL2, RGL3, RGP1,
RGR, RGS10, RGS11, RGS12, RGS14, RGS19, RGS2, RGS20, RGS22, RGS5, RGS6, RGS7, RGS7BP, RGS9, RGS9BP, RHAG, RHBDD1, RHBDD2, RHBDD3, RHBDF1, RHBDF2, RHBDL1, RHCE, RHEB, RHEBL1,
RHEX, RHNO1, RHOA, RHOBTB1, RHOBTB2, RHOBTB3, RHOC, RHOF, RHOQ, RHOT1, RHOT2, RHPN1, RHPN1-AS1, RIBC1, RIBC2, RIC1, RIC3-DT, RIC8A, RIC8B, RIDA, RIF1, RIGI, RIIAD1, RILP, RILPL2,
RIMKLA, RIMKLB, RIMOC1, RIMS1, RIMS2, RIMS3, RIN1, RING1, RIOK1, RIOK2, RIOK3, RIOX2, RIPK1, RIPK2, RIPK3, RIPOR1, RIPOR2, RIPOR3, RIPPLY2, RIPPLY3, RIT1, RITA1, RLF, RLIG1, RMC1,
RMDN1, RMDN2, RMDN3, RMI1, RMI2, RMND1, RMND5B, RMP24, RMP64, RMRP, RN7SKP114, RN7SKP119, RN7SKP12, RN7SKP122, RN7SKP155, RN7SKP175, RN7SKP195, RN7SKP223, RN7SKP55, RN7SKP92, RN7SL1, RN7SL113P, RN7SL132P, RN7SL160P, RN7SL177P,
RN7SL2, RN7SL23P, RN7SL258P, RN7SL344P, RN7SL356P, RN7SL414P, RN7SL473P, RN7SL521P, RN7SL525P, RN7SL555P, RN7SL657P, RN7SL688P, RN7SL72P, RN7SL736P, RN7SL76P, RN7SL774P, RN7SL784P, RN7SL868P, RNA5S17, RNA5SP123, RNA5SP146, RNA5SP155, RNA5SP179, RNA5SP18, RNA5SP21,
RNA5SP237, RNA5SP243, RNA5SP244, RNA5SP324, RNA5SP351, RNA5SP431, RNA5SP446, RNA5SP478, RNA5SP490, RNA5SP493, RNA5SP52, RNA5SP60, RNA5SP74, RNASE11, RNASE4, RNASEH1, RNASEH1-DT, RNASEH2A, RNASEH2C, RNASEK, RNASEK-C17orf49, RNASEL, RNASET2, RND2, RND3,
RNF10, RNF103, RNF103-CHMP3, RNF11, RNF111, RNF113A, RNF115, RNF121, RNF123, RNF125, RNF126, RNF128, RNF13, RNF130, RNF135, RNF138, RNF139, RNF139-DT, RNF14, RNF141, RNF144B, RNF145, RNF146, RNF149, RNF157,
RNF157-AS1, RNF166, RNF167, RNF170, RNF175, RNF181, RNF182, RNF185, RNF187, RNF19A, RNF19B, RNF20, RNF207, RNF213, RNF213-AS1, RNF214, RNF215, RNF216P1, RNF217, RNF217-AS1, RNF220, RNF225, RNF25, RNF26, RNF31,
RNF32, RNF32-DT, RNF34, RNF38, RNF4, RNF40, RNF41, RNF43, RNF44, RNF5, RNF6, RNF7, RNFT1, RNFT1-DT, RNFT2, RNGTT, RNH1, RNLS, RNMT, RNPC3-DT, RNPEP, RNPEPL1, RNPS1, RNU1-129P, RNU1-132P,
RNU1-8P, RNU11, RNU12, RNU2-2, RNU2-37P, RNU2-63P, RNU4-18P, RNU4-2, RNU4-56P, RNU4-89P, RNU4ATAC, RNU4ATAC12P, RNU5E-10P, RNU5E-4P, RNU5E-6P, RNU5F-1, RNU6-1, RNU6-1083P, RNU6-1205P, RNU6-1248P, RNU6-1266P, RNU6-1306P, RNU6-2, RNU6-201P, RNU6-227P,
RNU6-260P, RNU6-287P, RNU6-397P, RNU6-430P, RNU6-464P, RNU6-469P, RNU6-481P, RNU6-485P, RNU6-573P, RNU6-619P, RNU6-629P, RNU6-645P, RNU6-652P, RNU6-7, RNU6-754P, RNU6-882P, RNU6-9, RNU6-919P, RNU6-936P, RNU6-951P, RNU6ATAC, RNU6ATAC32P, RNU7-113P, RNU7-124P, RNU7-196P,
RNU7-23P, RNU7-27P, RNVU1-1, RNVU1-19, RNVU1-2, RNVU1-3, RNVU1-4, RNVU1-6, RNY1, RO60, ROBO1, ROBO2, ROBO3, ROCK1, ROCK2, ROGDI, ROM1, ROMO1, ROPN1L, ROR1, ROR2, RORA, RORA-AS1, RORB, ROSSALIND,
RPA1, RPA2, RPA3, RPAIN, RPAP1, RPAP2, RPAP3, RPF1, RPF2, RPGR, RPGRIP1L, RPH3A, RPIA, RPL10, RPL10P15, RPL11, RPL12, RPL12P45, RPL13, RPL13A, RPL13AP22, RPL13P5, RPL14, RPL15, RPL15P3,
RPL17, RPL17-C18orf32, RPL18, RPL18A, RPL18AP7, RPL19, RPL19P1, RPL21, RPL21P122, RPL21P125, RPL21P21, RPL21P29, RPL21P67, RPL22, RPL22L1, RPL23, RPL23A, RPL23AP3, RPL23AP5, RPL23AP65, RPL23AP7, RPL23AP79, RPL23AP82, RPL23AP92, RPL23P2,
RPL24, RPL26, RPL26L1, RPL26L1-AS1, RPL26P27, RPL27, RPL27A, RPL29, RPL29P34, RPL3, RPL31, RPL31P2, RPL31P58, RPL32, RPL32P27, RPL32P3, RPL34, RPL34-DT, RPL35, RPL35A, RPL35P5, RPL36, RPL36A, RPL36A-HNRNPH2, RPL36AL,
RPL36P10, RPL37, RPL37P7, RPL39, RPL39L, RPL4, RPL41, RPL5, RPL5P24, RPL6, RPL6P10, RPL7, RPL7A, RPL7AP83, RPL7L1, RPL7P25, RPL7P6, RPL8, RPL9, RPL9P10, RPL9P11, RPL9P14, RPLP0, RPLP0P10, RPLP1,
RPLP2, RPN1, RPN2, RPP25, RPP25L, RPP38, RPP38-DT, RPP40, RPPH1, RPRD1A, RPRD1B, RPRD2, RPS10, RPS11, RPS11P4, RPS12, RPS13, RPS13P7, RPS14, RPS15A, RPS15P9, RPS16, RPS17, RPS17P6, RPS18,
RPS19, RPS19BP1, RPS2, RPS20, RPS20P28, RPS21, RPS21-DT, RPS23, RPS24, RPS25, RPS26, RPS27, RPS27A, RPS27AP4, RPS27L, RPS28, RPS29, RPS2P15, RPS3, RPS3A, RPS3AP9, RPS3P1, RPS4X, RPS4XP16, RPS4Y1,
RPS5, RPS6, RPS6KA1, RPS6KA2, RPS6KA4, RPS6KA5, RPS6KB1, RPS6KB2, RPS6KC1, RPS6KL1, RPS7, RPS7P11, RPS8, RPS9, RPSA, RPSAP17, RPSAP31, RPSAP6, RPTOR, RPUSD1, RPUSD2, RPUSD3, RPUSD4, RRAGA, RRAGB,
RRAGC, RRAGC-DT, RRAGD, RRAS, RRAS2, RRBP1, RREB1, RRM2, RRM2B, RRN3, RRN3P1, RRP1, RRP12, RRP15, RRP1B, RRP36, RRP7BP, RRP8, RRP9, RRS1, RRS1-DT, RSBN1L, RSC1A1, RSF1, RSL1D1,
RSL24D1, RSPH1, RSPH1-DT, RSPH14, RSPH3, RSPH4A, RSPH6A, RSPH9, RSPO2, RSPO4, RSPRY1, RSRC1, RSRC2, RSRP1, RSU1, RTBDN, RTCA, RTEL1, RTEL1-TNFRSF6B, RTF1, RTF2, RTKN, RTKN2, RTL10, RTL8A,
RTL8C, RTN1, RTN2, RTN3, RTN4, RTN4IP1, RTN4R, RTN4RL1-AS1, RTP1, RTRAF, RTTN, RUBCN, RUBCNL, RUFY1, RUFY2, RUFY4, RUMY1, RUMY2, RUNDC1, RUNDC3A, RUNDC3B, RUNX1T1, RUNX3, RUSC1, RUSC1-AS1,
RUSC2, RUSF1, RUSF1-DT, RUVBL1, RUVBL2, RWDD1, RWDD2A, RWDD3, RWDD3-DT, RWDD4, RXFP3, RXRA, RXRB, RXRG, RYR1, RYR3, S100A1, S100A10, S100A11, S100A13, S100A14, S100A16, S100A2, S100A8, S100B,
S100PBP, S1PR1, S1PR2, S1PR5, SAAL1, SAC3D1, SACK1A, SACK1C, SACK1D, SACK1E, SACK1G, SACK1H, SACM1L, SAE1, SAFB, SAFB2, SALL2, SALL3, SALL4, SALL4P3, SAMD10, SAMD11, SAMD12, SAMD13, SAMD14,
SAMD3, SAMD4B, SAMD5, SAMD8, SAMM50, SAMMSON, SAMSN1-AS1, SAMTOR, SANBR, SAP130, SAP18, SAP30, SAP30-DT, SAP30BP, SAP30L, SAP30L-AS1, SAPCD1, SAR1A, SAR1B, SARAF, SARM1, SARNP, SARS1, SARS2, SART1,
SART3, SASH1, SASS6, SAT1, SAT1-DT, SAT2, SATB1, SATB2, SATB2-AS1, SAV1, SAXO1, SAXO2, SAXO4, SAXO5, SAXO6, SAYSD1, SBDS, SBDSP1, SBF1, SBF2, SBF2-AS1, SBK1, SBNO1, SBNO1-AS1, SBNO2,
SC5D, SCAANT1, SCAF1, SCAF11, SCAF4, SCAF8, SCAMP1, SCAMP1-AS1, SCAMP2, SCAMP3, SCAMP4, SCAMP5, SCAND1, SCAND3, SCAP, SCAPER, SCARA5, SCARB1, SCARNA13, SCARNA16, SCARNA2, SCARNA3, SCD, SCDAL, SCFD1,
SCFD2, SCG3, SCGB1A1, SCGN, SCHIP1, SCIRT, SCLT1, SCLY, SCMH1, SCMH1-DT, SCML1, SCN1A, SCN1B, SCN3B, SCN4B, SCN5A, SCN7A, SCN9A, SCNN1A, SCO1, SCO2, SCOC, SCP2, SCPEP1, SCRIB,
SCRN2, SCRN3, SCRT1, SCRT2, SCTR-AS1, SCUBE3, SCYL2, SCYL3, SDAD1, SDAD1P1, SDC1, SDC2, SDC3, SDCBP, SDCBP2, SDCCAG8, SDE2, SDF2, SDF2L1, SDF4, SDHA, SDHAF1, SDHAF2, SDHAF3, SDHAP1,
SDHAP2, SDHAP3, SDHAP4, SDHB, SDHC, SDHD, SDK2, SDR39U1, SDSL, SEC11A, SEC11C, SEC14L1, SEC14L2, SEC14L4, SEC14L5, SEC16A, SEC1P, SEC22A, SEC22C, SEC23A, SEC23A-AS1, SEC23B, SEC23IP, SEC24A, SEC24B-AS1,
SEC24D, SEC31A, SEC61A1, SEC61A2, SEC61B, SEC61G, SEC61G-DT, SEC63, SECISBP2, SECISBP2L, SECTM1, SEH1L, SEL1L, SEL1L3, SELENBP1, SELENOF, SELENOH, SELENOI, SELENOK, SELENOM, SELENOO, SELENOOLP, SELENOP, SELENOS, SELENOT,
SELENOV, SELENOW, SELL, SEM1, SEMA3A, SEMA3B, SEMA3E, SEMA4A, SEMA4B, SEMA4C, SEMA4G, SEMA5B, SEMA6A, SEMA6A-AS2, SEMA6C, SEMA6D, SEMA7A, SENP1, SENP2, SENP3, SENP6, SENP7, SEPHS1, SEPHS2, SEPSECS,
SEPTIN11, SEPTIN2, SEPTIN4, SEPTIN5, SEPTIN6, SEPTIN7, SEPTIN7-DT, SEPTIN7P2, SEPTIN8, SEPTIN9, SEPTIN9-DT, SERBP1, SERF2, SERGEF, SERHL, SERHL2, SERINC2, SERINC3, SERINC4, SERINC5, SERP1, SERPINB1, SERPINB6, SERPINB8, SERPINE1,
SERPINE2, SERPINF1, SERPINH1, SERPINI1, SERTAD1, SERTAD2, SERTAD3, SERTAD3-AS1, SESN1, SESTD1, SET, SETD1A, SETD2, SETD3, SETD4, SETD5, SETD6, SETD9, SETDB1, SETDB2, SETMAR, SEZ6, SEZ6L2, SF1, SF3A1,
SF3A2, SF3A3, SF3B1, SF3B2, SF3B3, SF3B5, SF3B6, SFI1, SFMBT2, SFPQ, SFR1, SFSWAP, SFT2D1, SFT2D2, SFT2D3, SFXN3, SFXN4, SFXN5, SGCZ, SGF29, SGIP1, SGK1, SGK3, SGMS1, SGMS2,
SGO1, SGO2, SGPL1, SGPP1, SGSM2, SGSM3, SGTA, SGTB, SH2B1, SH2B3, SH2D2A, SH2D3A, SH2D3C, SH2D4A, SH2D5, SH2D6, SH2D7, SH3BGR, SH3BGRL2, SH3BGRL3, SH3BP1, SH3BP2, SH3BP5, SH3BP5-AS1, SH3BP5L,
SH3D19, SH3GL3, SH3GLB1, SH3PXD2B, SH3RF1, SH3RF2, SH3RF3, SH3TC1, SH3YL1, SHANK1, SHANK2, SHARPIN, SHB, SHBG, SHC1, SHC4, SHCBP1, SHD, SHF, SHFL, SHISA3, SHISA4, SHISA5, SHISA8, SHISA9,
SHKBP1, SHLD1, SHLD2, SHLD3, SHMT1, SHOC2, SHPK, SHQ1, SHROOM1, SHROOM3, SHROOM4, SHTN1, SIAE, SIAH1, SIDT2, SIGLEC1, SIGLEC17P, SIGMAR1, SIK2, SIK3, SIKE1, SIL1, SIN3A, SIN3B, SINHCAF,
SIPA1, SIPA1L1, SIPA1L1-AS1, SIPA1L3, SIRAL1, SIRAL2, SIRPA, SIRT1, SIRT2, SIRT3, SIRT4, SIRT6, SIRT7, SIVA1, SIX2, SIX3, SIX3-AS1, SIX4, SIX5, SIX6, SKA1, SKA2, SKA3, SKAP1, SKAP2,
SKIC2, SKIC3, SKIC8, SKIDA1, SKIL, SKOR1, SKOR1-AS1, SKOR2, SKP1, SKP2, SLAIN1, SLAIN2, SLBP, SLC10A7, SLC11A2, SLC12A1, SLC12A2, SLC12A2-DT, SLC12A4, SLC12A5, SLC12A5-AS1, SLC12A6, SLC12A8, SLC12A9, SLC12A9-AS1,
SLC13A3, SLC13A4, SLC15A4, SLC16A1, SLC16A10, SLC16A13, SLC16A14P1, SLC16A2, SLC16A3, SLC16A5, SLC16A7, SLC17A4, SLC17A5, SLC17A6, SLC17A6-DT, SLC17A7, SLC17A9, SLC18A2, SLC19A1, SLC19A2, SLC19A3, SLC1A3, SLC1A5, SLC1A6, SLC20A1,
SLC20A2, SLC22A1, SLC22A15, SLC22A17, SLC22A20P, SLC22A23, SLC22A31, SLC22A4, SLC23A2, SLC24A1, SLC25A1, SLC25A10, SLC25A11, SLC25A12, SLC25A13, SLC25A14, SLC25A16, SLC25A17, SLC25A18P1, SLC25A19, SLC25A21, SLC25A22, SLC25A23, SLC25A24, SLC25A25,
SLC25A26, SLC25A27, SLC25A28, SLC25A29, SLC25A3, SLC25A30, SLC25A32, SLC25A33, SLC25A35, SLC25A36, SLC25A38, SLC25A39, SLC25A3P1, SLC25A4, SLC25A40, SLC25A42, SLC25A43, SLC25A44, SLC25A45, SLC25A46, SLC25A48, SLC25A5, SLC25A5-AS1, SLC25A51, SLC25A53,
SLC25A6, SLC25A6P6, SLC26A1, SLC26A11, SLC26A2, SLC26A4, SLC26A6, SLC27A1, SLC27A3, SLC27A5, SLC28A2-AS1, SLC29A1, SLC29A2, SLC29A3, SLC2A1, SLC2A1-DT, SLC2A13, SLC2A4, SLC2A4RG, SLC2A8, SLC2A9, SLC30A1, SLC30A10, SLC30A3, SLC30A5,
SLC30A6, SLC30A6-DT, SLC30A6P1, SLC30A7, SLC30A9, SLC31A1, SLC31A2, SLC33A1, SLC33A2, SLC34A2, SLC35A1, SLC35A2, SLC35A3, SLC35A4, SLC35A5, SLC35B1, SLC35B2, SLC35B3, SLC35C1, SLC35D1, SLC35D4, SLC35E1, SLC35E4, SLC35F1, SLC35F2,
SLC35F5, SLC35F6, SLC35H1, SLC36A4, SLC37A1, SLC37A3, SLC37A4, SLC38A1, SLC38A10, SLC38A12, SLC38A2, SLC38A2-AS1, SLC38A4, SLC38A4-AS1, SLC38A5, SLC38A6, SLC38A7, SLC38A8, SLC38A9, SLC39A1, SLC39A11, SLC39A13, SLC39A13-AS1, SLC39A3, SLC39A4,
SLC39A6, SLC39A7, SLC39A8, SLC39A9, SLC3A2, SLC40A1, SLC41A1, SLC41A2, SLC41A3, SLC41A3-AS1, SLC43A1, SLC43A2, SLC43A3, SLC44A1, SLC44A3-AS1, SLC45A2, SLC45A3, SLC46A1, SLC46A3, SLC47A2, SLC48A1, SLC49A3, SLC49A4, SLC4A1, SLC4A10,
SLC4A11, SLC4A1AP, SLC4A2, SLC4A5, SLC4A7, SLC4A8, SLC50A1, SLC51A, SLC52A2, SLC5A2, SLC5A4, SLC5A6, SLC60A1, SLC60A2, SLC60A2-DT, SLC61A1, SLC66A1, SLC66A1LP, SLC66A2, SLC66A3, SLC67A1, SLC67A2, SLC6A1, SLC6A15, SLC6A2,
SLC6A20, SLC6A3, SLC6A6, SLC6A8, SLC6A9, SLC71A3P, SLC75A1, SLC7A11, SLC7A13, SLC7A6, SLC7A7, SLC7A8, SLC8A2, SLC8A3, SLC8B1, SLC9A1, SLC9A3-OT1, SLC9A5, SLC9A6, SLC9A8, SLC9B1, SLC9B2, SLC9D1, SLCO2A1, SLCO3A1,
SLCO4A1, SLCO5A1, SLCO5A1-AS1, SLEAR, SLF1, SLF2, SLFN12, SLFN13, SLFN5, SLFNL1, SLIRP-OT1, SLITRK2, SLITRK4, SLK, SLMAP, SLTM, SLU7, SLX4, SLX4IP, SLX9, SMAD1, SMAD2, SMAD3, SMAD4, SMAD5
